OLA1 (Saccharomyces cerevisiae): relations recorded in curated interaction databases

OLA1 interacts with ADH1 (IntAct) [PMID 16284124]; ADH7 (IntAct) [PMID 16554755]; BMS1 (IntAct) [PMID 10684247]; CCT4 (IntAct) [PMID 16429126]; CCT6 (IntAct) [PMID 16429126]; COX20 (BioGRID) [PMID 27550809]; CTR9 (IntAct) [PMID 10684247]; CYC1 (IntAct) [PMID 16284124]; DNM1 (IntAct) [PMID 16429126]; ENO1 (IntAct) [PMID 16284124]; ENO2 (IntAct) [PMID 16284124]; FPR1 (IntAct) [PMID 16284124]; GBP2 (IntAct) [PMID 16429126]; GCN1 (IntAct/BioGRID) [PMID 16429126]; GLE1 (IntAct) [PMID 10684247]; GSH1 (IntAct) [PMID 16429126]; HAS1 (IntAct) [PMID 10684247]; HMG1 (IntAct) [PMID 16429126]; HMG2 (IntAct) [PMID 16429126]; IDH2 (IntAct) [PMID 16429126]; IMD3 (IntAct) [PMID 16429126]; KRR1 (IntAct) [PMID 10684247]; LEU1 (IntAct) [PMID 16284124]; LSM1 (BioGRID) [PMID 23222640]; MSH2 (IntAct/BioGRID) [PMID 11805826, 16429126].
OLA1 interacts with NAB2 (BioGRID) [PMID 19840948]; NDC1 (IntAct) [PMID 10684247, 16429126]; NOC4 (IntAct) [PMID 10684247]; NOP14 (IntAct) [PMID 10684247]; NOP16 (IntAct) [PMID 10684247]; NPR1 (IntAct) [PMID 16429126]; NSA2 (IntAct) [PMID 10684247]; NUP133 (IntAct) [PMID 10684247]; NUP188 (IntAct) [PMID 10684247]; NUP85 (IntAct) [PMID 10684247]; PAB1 (IntAct) [PMID 16284124]; PGK1 (IntAct) [PMID 16284124]; PNO1 (IntAct) [PMID 10684247]; RNR1 (IntAct) [PMID 16429126]; RPL13A (IntAct) [PMID 16284124]; RPL3 (IntAct) [PMID 16429126]; RPL5 (IntAct) [PMID 16284124]; RPN1 (IntAct/BioGRID) [PMID 16284124, 16429126, 16554755, 18757749]; RPN2 (IntAct) [PMID 16284124, 16429126]; RPS2 (IntAct) [PMID 16284124]; RPS27A (IntAct) [PMID 16284124]; RPS3 (IntAct) [PMID 16429126]; SEM1 (IntAct) [PMID 16284124]; SNF8 (IntAct/BioGRID) [PMID 16554755]; SNU13 (IntAct) [PMID 10684247].
OLA1 interacts with SSA1 (IntAct/BioGRID) [PMID 16284124, 19536198, 23217712, 26217697]; SSA2 (IntAct) [PMID 16284124, 19536198]; TAF5 (IntAct/BioGRID) [PMID 11805837]; TAL1 (IntAct) [PMID 16284124]; TIF1 (IntAct) [PMID 16284124]; TOM1 (BioGRID) [PMID 27552055]; TOP2 (IntAct/BioGRID) [PMID 11805826, 16429126]; UBP1 (IntAct) [PMID 16429126]; VPS25 (IntAct) [PMID 16554755]; VPS36 (IntAct) [PMID 16554755]; VPS52 (BioGRID) [PMID 22940862].